Organism: Homo sapiens
Source: Rat Genome Database disease ontology annotations
Evidence codes: IAGP association of genotype and phenotype

Genes annotated directly (2):
- ACO2 (aconitase 2): IAGP from ClinVar; IAGP from OMIM; IAGP from ClinVar PMID:16199547; 4 more
- KREMEN1 (kringle containing transmembrane protein 1): IAGP from ClinVar PMID:25741868

Disease: infantile cerebellar-retinal degeneration
A neurodegenerative disease that is characterized by onset between ages 2 and 6 months of truncal hypotonia, athetosis, seizures, and ophthalmologic abnormalities, particularly optic atrophy and retinal degeneration.
Identifier: DOID:0050883
Synonyms: ICRD
Parent terms: is a autosomal recessive disease; is a optic atrophy; is a retinal degeneration; is a Psychomotor Disorders; is a Athetosis; is a primary cerebellar degeneration
